Relations of Saccharomyces cerevisiae CCT3 in curated interaction databases, through Pathway Commons

CCT3 interacts with CCL1 (IntAct) [PMID 19536198]; CCT2 (IntAct/BioGRID) [PMID 16762366, 18511909, 20600117, 21701561, 27775711]; CCT4 (IntAct/BioGRID) [PMID 16762366, 18511909, 20600117, 21701561, 27775711]; CCT5 (IntAct/BioGRID) [PMID 16762366, 18511909, 20600117, 21701561, 27775711]; CCT6 (IntAct/BioGRID) [PMID 16762366, 18511909, 20600117, 21701561, 27775711]; CCT7 (IntAct/BioGRID) [PMID 16762366, 18511909, 20600117, 21701561, 27775711]; CCT8 (IntAct/BioGRID) [PMID 16762366, 18511909, 20600117, 21701561, 27775711]; CDC10 (BioGRID) [PMID 18511909]; CDC20 (IntAct/BioGRID) [PMID 11805837]; CDC73 (IntAct) [PMID 19536198]; CDH1 (IntAct/BioGRID) [PMID 11805837]; COX15 (BioGRID) [PMID 18511909]; CSH1 (BioGRID) [PMID 18511909]; DCP2 (IntAct) [PMID 19536198]; DPH1 (IntAct/BioGRID) [PMID 18511909, 19536198]; EAF1 (IntAct) [PMID 19536198]; EDC3 (BioGRID) [PMID 18511909]; ENO1 (IntAct) [PMID 19536198]; ENO2 (IntAct) [PMID 19536198]; FRS2 (BioGRID) [PMID 18511909]; LSM1 (IntAct) [PMID 19536198]; MCM2 (IntAct) [PMID 19536198]; MED7 (IntAct) [PMID 19536198]; MRPS5 (IntAct) [PMID 19536198]; NDC80 (BioGRID) [PMID 18511909].
CCT3 interacts with PDX1 (BioGRID) [PMID 18511909]; PEX7 (IntAct/BioGRID) [PMID 11805837]; PGK1 (IntAct) [PMID 19536198]; PIF1 (BioGRID) [PMID 18511909]; PLP1 (BioGRID) [PMID 18511909]; PLP2 (IntAct/BioGRID) [PMID 16429126, 18511909, 21701561]; PTK1 (IntAct/BioGRID) [PMID 20489023]; PWP1 (IntAct/BioGRID) [PMID 11805837]; RPL23A (BioGRID) [PMID 18511909]; RPL36A (BioGRID) [PMID 18511909]; RPN1 (IntAct/BioGRID) [PMID 18757749, 19536198]; RPN2 (IntAct) [PMID 19536198]; RTF1 (IntAct) [PMID 19536198]; RTN2 (IntAct) [PMID 19536198]; SEN1 (IntAct) [PMID 19536198]; SFI1 (IntAct) [PMID 19536198]; SLA2 (BioGRID) [PMID 18511909]; SLF1 (IntAct) [PMID 19536198]; SND1 (IntAct) [PMID 19536198]; SRP68 (IntAct) [PMID 19536198]; SSA1 (IntAct) [PMID 19536198, 23217712]; TAF11 (IntAct) [PMID 19536198]; TAF5 (IntAct/BioGRID) [PMID 11805837, 21734642]; TCP1 (IntAct/BioGRID) [PMID 16762366, 18511909, 20600117, 21701561, 27775711]; TOM1 (BioGRID) [PMID 27552055].
CCT3 interacts with TPI1 (IntAct) [PMID 19536198]; VPS72 (IntAct) [PMID 19536198].
CCT3 is in a complex with CCT2 (IntAct) [PMID 14681455]; CCT4 (IntAct) [PMID 14681455]; CCT5 (IntAct) [PMID 14681455]; CCT6 (IntAct) [PMID 14681455]; CCT7 (IntAct) [PMID 14681455]; CCT8 (IntAct) [PMID 14681455]; TCP1 (IntAct) [PMID 14681455].